TNPO1 (Homo sapiens): relations recorded in MSigDB transcription factor motif sets

TNPO1 has its expression controlled by FOXO4; KLF12; MAZ; MEIS1; SOX9.